regulation of triglyceride metabolic process (GO:0090207)
Homo sapiens, miEAA, GO Annotations indirect mature

microRNAs (34):
- hsa-miR-10a-5p
- hsa-miR-1229-3p
- hsa-miR-124-3p
- hsa-miR-1285-5p
- hsa-miR-1304-3p
- hsa-miR-1910-3p
- hsa-miR-19b-3p
- hsa-miR-2114-3p
- hsa-miR-219b-3p
- hsa-miR-23b-3p
- hsa-miR-2467-3p
- hsa-miR-26b-5p
- hsa-miR-302f
- hsa-miR-3116
- hsa-miR-3202
- hsa-miR-3714
- hsa-miR-3910
- hsa-miR-4533
- hsa-miR-4722-5p
- hsa-miR-4768-3p
- hsa-miR-484
- hsa-miR-497-5p
- hsa-miR-506-3p
- hsa-miR-605-3p
- hsa-miR-615-3p
- hsa-miR-6511a-5p
- hsa-miR-6748-3p
- hsa-miR-6807-5p
- hsa-miR-6808-5p
- hsa-miR-6823-3p
- hsa-miR-6893-5p
- hsa-miR-877-3p
- hsa-miR-92a-3p
- hsa-miR-940
